Gene list: TG(20:4(5Z,8Z,11Z,14Z)/20:3(5Z,8Z,11Z)/22:5(7Z,10Z,13Z,16Z,19Z))
Species: Homo sapiens
Database: Harmonizome dataset HMDB Metabolites of Enzymes
Link: http://www.hmdb.ca/metabolites/HMDB54152
Set type: metabolite
Association: protein-metabolite associations by manual literature curation
Measurement: association by literature curation

Genes (34):
- APOA1 (apolipoprotein A1)
- APOA4 (apolipoprotein A4)
- APOA5 (apolipoprotein A5)
- APOB (apolipoprotein B)
- APOC3 (apolipoprotein C3)
- APOE (apolipoprotein E)
- CD36 (CD36 molecule (CD36 blood group))
- CEL (carboxyl ester lipase)
- CES1 (carboxylesterase 1)
- CETP (cholesteryl ester transfer protein)
- CPT1A (carnitine palmitoyltransferase 1A)
- CPT1B (carnitine palmitoyltransferase 1B)
- CPT2 (carnitine palmitoyltransferase 2)
- DGAT1 (diacylglycerol O-acyltransferase 1)
- DGAT2 (diacylglycerol O-acyltransferase 2)
- LIPA (lipase A, lysosomal acid type)
- LIPC (lipase C, hepatic type)
- LIPE (lipase E, hormone sensitive type)
- LIPF (lipase F, gastric type)
- LIPG (lipase G, endothelial type)
- LPL (lipoprotein lipase)
- MGLL (monoglyceride lipase)
- MOGAT1 (monoacylglycerol O-acyltransferase 1)
- MOGAT2 (monoacylglycerol O-acyltransferase 2)
- MOGAT3 (monoacylglycerol O-acyltransferase 3)
- MTTP (microsomal triglyceride transfer protein)
- P4HB (prolyl 4-hydroxylase subunit beta)
- PLB1 (phospholipase B1)
- PNLIP (pancreatic lipase)
- PNLIPRP1 (pancreatic lipase related protein 1)
- PNLIPRP2 (pancreatic lipase related protein 2 (gene/pseudogene))
- PNPLA3 (patatin like domain 3, 1-acylglycerol-3-phosphate O-acyltransferase)
- PNPLA4 (patatin like domain 4, phospholipase and triacylglycerol lipase)
- SLC27A1 (solute carrier family 27 member 1)
